# Usf

Organism: Drosophila melanogaster
Source: GTRD 18.06
Method: at least one ChIP-seq meta-cluster of the factor in the promoter, -1000 to +100 bp from the transcription start site

Bound genes (372):
Vps33B, CG32022, lncRNA:CR44895, CG8036, CG7601, Dus2, CG8419, UbcE2M, Rbsn-5, aph-1, Chro, CG14860, CG3437, Z600, chif, CG5815, Msp300, PAN3, ND-MWFE, CG3776, app, MESR4, moody, RpS28b, RpL23,
bin3, RpL7, snoRNA:Psi28S-3327a, PIG-F, Act5C, CG4294, tRNA:Tyr-GTA-1-7, lncRNA:CR44092, D19B, Dph2, Fur1, noi, CG8034, CG17726, frc, RapGAP1, Taf4, RpS10b, pigs, asRNA:CR44031, lncRNA:CR42794, CG1792, betaggt-I, CG6592, gish,
RpLP0, CG3552, FBgn0086031, tank, Pdrg1, lncRNA:CR31044, Ype, SLIRP2, Atat, Kah, RpS16, Fer2LCH, CG1105, CG10747, snoRNA:Psi28S-1232, larp, HmgZ, CIA30, Mnat9, CG14100, CG4586, CG32115, lace, RpL23A, CG7943,
Lamtor3, mRpL23, Pdp1, Fhos, fok, Nup37, mthl1, nebu, RpL28, mrj, VhaM9.7-b, CG1907, Snx21, snoRNA:Me28S-G3255a, CG5098, CenG1A, Trp1, RpL17, MFS10, Vha55, CG7369, Hsp27, CG7099, CG13919, CG3744,
CG32176, egl, Lon, VhaAC45, Pyroxd1, lncRNA:CR42657, Snx3, eEF2, TH1, stv, SrpRbeta, pds5, Golgin97, snoRNA:Me28S-G2173, CG12316, CG15747, RpS15Aa, mRpS23, CG13921, RpS27, CG43293, Hsp83, snoRNA:Psi28S-1175a, bves, mRpL24,
yps, Dpit47, CG31381, p38a, mask, CG10165, Uhg4, CG18622, RpL24, Pal1, CG31174, CG7627, pre-mod(mdg4)-V, CG14762, RluA-1, CG7379, snoRNA:U49:66Da, RpS5a, Kap-alpha3, CG12935, sff, Sptz, Tcs5, CG1662, RNASEK,
CG8360, lncRNA:CR44619, CG5611, ASPP, CG32767, gammaTub23C, lncRNA:CR45595, TRAM, eIF2Bgamma, MFS18, ph-p, snoRNA:Me28S-A982a, PlexA, CBP, Polr2H, l(3)L1231, par-6, CG9147, E(z), CG32100, Ptp36E, CG9399, CG8372, pre-mod(mdg4)-W, RpL11,
Ip259, COX8, snoRNA:Or-CD11c, Sox14, Nelf-E, Vha100-2, imd, CG1607, Adck1, CG1965, Chchd2, FucTB, alc, Top2, CG6178, eIF1, lncRNA:CR45668, CG9004, pre-mod(mdg4)-AB, lncRNA:CR44209, Gprk2, mir-4981, alphaCOP, PNPase, CG3009,
Mppe, lncRNA:CR44966, TppII, CG13933, jar, CG1635, Fbw5, RpL34b, CG17294, pre-mod(mdg4)-AD, loj, mRpL41, Pex11ab, CG8188, Hrd3, Sesn, SLC5A11, l(3)04053, Ent2, Tob, CG7988, CG6966, Trmt6, CG11247, pre-mod(mdg4)-AE,
Btk, RpL32, CG1354, sp3, eIF6, snoRNA:U49:66Db, scaRNA:MeU5-C46, GstE13, brat, snoRNA:Me28S-U2134a, Ssl1, cnn, goe, CG34126, CG1142, Stt3A, lncRNA:CR44339, CG12194, CG7130, CG31431, CG8320, snoRNA:Psi28S-2444, scat, VhaPPA1-1, ninaG,
snoRNA:Or-aca5, CG31789, FBgn0262511, Cnep1r2, Hmgs, gro, Spec2, Eogt, Fbxl4, asRNA:CR45928, pre-mod(mdg4)-X, Alg3, CG10026, CG10147, Gnptab, tzn, SNRPG, CG14965, CG18549, Boot, CG12929, RpS4, CG11089, asRNA:CR44512, Mtl,
PTPMT1, eEF1alpha1, CG11151, CAH3, Rrp1, Spase22-23, Son, CG7639, CG3104, RpS21, Setd3, CG10413, Drat, Sarm, CG3698, mei-41, CG13531, CG7183, bbx, Tina-1, RpL18A, dnc, CG10467, E23, CG5757,
mir-9378, snoRNA:Or-CD11a, aru, mrt, CG31145, cpo, CG13501, pre-mod(mdg4)-U, CG6511, Ing5, CG1888, spi, Coq7, Dph4, RpS27A, snoRNA:Or-CD11b, px, eIF2Bbeta, gb, pre-mod(mdg4)-C, lncRNA:CR44366, RpL31, lncRNA:CR45643, Ugalt, CG7841,
RpL13A, sgll, Bulli, eEF1gamma, Nacalpha, CHMP2B, snoRNA:Psi28S-2949, lncRNA:CR46036, CG2993, sm, nej, l(1)G0320, lncRNA:CR31840, tRNA:Tyr-GTA-1-8, CG13390, Dp1, RpL14, pre-mod(mdg4)-E, CG8079, Ripalpha, CG13018, CG13016, InR, PolD2, PAPLA1,
Cyt-b5, CG32982, SkpA, RpL22, pre-mod(mdg4)-Y, Coq4, CG44286, Fkbp14, Hmt4-20, CG8788, CG8892, Lk6, CG5953, fws, org-1, CG8132, Mkk4, RpL19, Fer1HCH, Shc, snoRNA:Me28S-U2134b, Dhps
